Cardiomegaly
Homo sapiens, miEAA, HMDD precursor

microRNAs (28):
hsa-mir-29a, hsa-mir-1-1, hsa-mir-199a-1, hsa-mir-1-2, hsa-mir-34a, hsa-mir-378a, hsa-mir-214, hsa-mir-181a-2, hsa-mir-17, hsa-mir-31, hsa-mir-133a-2, hsa-mir-126, hsa-mir-208b, hsa-mir-489, hsa-mir-21, hsa-mir-206, hsa-mir-208a, hsa-mir-150, hsa-mir-30b, hsa-mir-30a, hsa-mir-199a-2, hsa-mir-155, hsa-mir-133a-1, hsa-mir-221, hsa-mir-222,
hsa-mir-96, hsa-mir-133b, hsa-mir-19a
